Set: Brain Abscess
Species: Homo sapiens
Database: Enrichr library DisGeNET
Set type: genes associated with a disease
Resource: https://www.disgenet.org

Genes (11):
- ACVRL1 (activin A receptor like type 1)
- BCAS3 (BCAS3 microtubule associated cell migration factor)
- CCL2 (C-C motif chemokine ligand 2)
- CSF2 (colony stimulating factor 2)
- ENG (endoglin)
- ICAM1 (intercellular adhesion molecule 1)
- IL1B (interleukin 1 beta)
- LAMC2 (laminin subunit gamma 2)
- MYD88 (MYD88 innate immune signal transduction adaptor)
- TLR4 (toll like receptor 4)
- TNF (tumor necrosis factor)
